# hypothalamus cell migration

Organism: Canis lupus familiaris
Source: Gene Ontology annotations
Aspect: biological process
Evidence codes: IEA electronic annotation

The directed movement of a cell into the hypothalamus region of the forebrain.

Genes annotated directly (1):
- FOXB1 (forkhead box B1): involved in, IEA

Further genes annotated to more specific terms (4):
- NDNF (neuron derived neurotrophic factor)
- NRP2 (neuropilin 2)
- PLXNA1 (plexin A1)
- SEMA3E (semaphorin 3E)

Identifier: GO:0021855
Parent terms: is a cell migration; part of hypothalamus development
Child terms with annotated genes: hypothalamic tangential migration using cell-axon interactions (4)
